Organism: Homo sapiens
Source: miEAA, GO Annotations indirect mature

microRNAs (217):
hsa-miR-1-3p, hsa-miR-103a-3p, hsa-miR-106a-5p, hsa-miR-106b-5p, hsa-miR-107, hsa-miR-122-5p, hsa-miR-1224-3p, hsa-miR-1228-3p, hsa-miR-1238-3p, hsa-miR-124-3p, hsa-miR-125a-3p, hsa-miR-1261, hsa-miR-1266-3p, hsa-miR-1277-5p, hsa-miR-1285-3p, hsa-miR-1301-3p, hsa-miR-1304-3p, hsa-miR-130a-3p, hsa-miR-130b-3p, hsa-miR-1343-5p, hsa-miR-145-5p, hsa-miR-150-5p, hsa-miR-155-5p, hsa-miR-17-5p, hsa-miR-181a-5p,
hsa-miR-182-5p, hsa-miR-186-3p, hsa-miR-190a-3p, hsa-miR-1911-3p, hsa-miR-1915-3p, hsa-miR-192-5p, hsa-miR-194-5p, hsa-miR-196a-3p, hsa-miR-199a-5p, hsa-miR-203a-3p, hsa-miR-203b-3p, hsa-miR-205-3p, hsa-miR-208a-5p, hsa-miR-208b-5p, hsa-miR-20a-5p, hsa-miR-20b-5p, hsa-miR-2115-5p, hsa-miR-212-5p, hsa-miR-214-3p, hsa-miR-223-5p, hsa-miR-2355-5p, hsa-miR-25-3p, hsa-miR-26b-5p, hsa-miR-27a-3p, hsa-miR-27b-3p,
hsa-miR-301a-3p, hsa-miR-301b-3p, hsa-miR-302a-3p, hsa-miR-302b-3p, hsa-miR-302c-3p, hsa-miR-302d-3p, hsa-miR-302e, hsa-miR-3127-3p, hsa-miR-3135b, hsa-miR-3138, hsa-miR-3140-3p, hsa-miR-3155a, hsa-miR-3155b, hsa-miR-3157-5p, hsa-miR-3187-3p, hsa-miR-3187-5p, hsa-miR-32-5p, hsa-miR-3201, hsa-miR-320a-3p, hsa-miR-329-3p, hsa-miR-335-5p, hsa-miR-338-5p, hsa-miR-34b-5p, hsa-miR-34c-5p, hsa-miR-3609,
hsa-miR-3613-3p, hsa-miR-362-3p, hsa-miR-363-3p, hsa-miR-3652, hsa-miR-3666, hsa-miR-367-3p, hsa-miR-367-5p, hsa-miR-372-3p, hsa-miR-373-3p, hsa-miR-378a-5p, hsa-miR-3911, hsa-miR-3934-5p, hsa-miR-3941, hsa-miR-3973, hsa-miR-3977, hsa-miR-410-3p, hsa-miR-4277, hsa-miR-4295, hsa-miR-4297, hsa-miR-4325, hsa-miR-4423-5p, hsa-miR-4430, hsa-miR-4435, hsa-miR-4463, hsa-miR-4468,
hsa-miR-4495, hsa-miR-4514, hsa-miR-4517, hsa-miR-454-3p, hsa-miR-4635, hsa-miR-4640-3p, hsa-miR-4645-5p, hsa-miR-466, hsa-miR-4672, hsa-miR-4673, hsa-miR-4680-5p, hsa-miR-4691-5p, hsa-miR-4692, hsa-miR-4701-5p, hsa-miR-4722-5p, hsa-miR-4726-3p, hsa-miR-4731-5p, hsa-miR-4755-3p, hsa-miR-4757-5p, hsa-miR-4763-5p, hsa-miR-4768-5p, hsa-miR-4772-3p, hsa-miR-4791, hsa-miR-4796-3p, hsa-miR-4800-5p,
hsa-miR-483-3p, hsa-miR-484, hsa-miR-485-5p, hsa-miR-5001-3p, hsa-miR-5004-3p, hsa-miR-5011-5p, hsa-miR-504-3p, hsa-miR-506-3p, hsa-miR-508-5p, hsa-miR-5089-5p, hsa-miR-511-3p, hsa-miR-512-3p, hsa-miR-516a-3p, hsa-miR-516b-3p, hsa-miR-5189-5p, hsa-miR-5193, hsa-miR-5195-5p, hsa-miR-519d-3p, hsa-miR-520a-3p, hsa-miR-520b-3p, hsa-miR-520c-3p, hsa-miR-520d-3p, hsa-miR-520e-3p, hsa-miR-520g-3p, hsa-miR-520h,
hsa-miR-526b-3p, hsa-miR-548ah-5p, hsa-miR-548s, hsa-miR-556-5p, hsa-miR-5571-5p, hsa-miR-5581-5p, hsa-miR-5586-3p, hsa-miR-5589-5p, hsa-miR-584-3p, hsa-miR-588, hsa-miR-603, hsa-miR-612, hsa-miR-6165, hsa-miR-619-5p, hsa-miR-624-3p, hsa-miR-627-3p, hsa-miR-640, hsa-miR-6501-5p, hsa-miR-6506-5p, hsa-miR-6512-3p, hsa-miR-6514-3p, hsa-miR-660-3p, hsa-miR-661, hsa-miR-670-3p, hsa-miR-6720-5p,
hsa-miR-6736-3p, hsa-miR-6744-3p, hsa-miR-6747-3p, hsa-miR-6749-3p, hsa-miR-6753-5p, hsa-miR-6756-3p, hsa-miR-6764-5p, hsa-miR-6778-3p, hsa-miR-6787-3p, hsa-miR-6790-3p, hsa-miR-6791-3p, hsa-miR-6792-3p, hsa-miR-6809-5p, hsa-miR-6813-3p, hsa-miR-6821-3p, hsa-miR-6829-3p, hsa-miR-6833-3p, hsa-miR-6836-3p, hsa-miR-6840-3p, hsa-miR-6849-3p, hsa-miR-6860, hsa-miR-6873-3p, hsa-miR-6878-3p, hsa-miR-6890-3p, hsa-miR-6894-3p,
hsa-miR-7-5p, hsa-miR-7158-3p, hsa-miR-7162-5p, hsa-miR-744-3p, hsa-miR-764, hsa-miR-766-3p, hsa-miR-766-5p, hsa-miR-7703, hsa-miR-8086, hsa-miR-8485, hsa-miR-873-5p, hsa-miR-92a-3p, hsa-miR-92b-3p, hsa-miR-93-5p, hsa-miR-939-3p, hsa-miR-939-5p, hsa-miR-942-5p

microRNA set: positive regulation of toll-like receptor 3 signaling pathway (GO:0034141)
